Organism: Rattus norvegicus
Source: Rat Genome Database, Mammalian Phenotype annotations

Genes whose perturbation gives this phenotype (1):
- Dmd (dystrophin): PMID:25310701; PMID:41502415

Phenotype: increased circulating creatine kinase level
an elevation in the concentration in the blood of an enzyme that catalyzes the reversible transfer of creatine to phosphocreatine
Identifier: MP:0010090
Synonyms: elevated circulating CK level; elevated circulating CPK level; elevated circulating creatine kinase level; elevated circulating creatine phosphokinase level; elevated circulating creatinine kinase level; elevated circulating phospho-creatine kinase level
Parent terms: is a abnormal circulating creatine kinase level; is a increased circulating enzyme level; is a increased creatine kinase level
